Gene list: perk
Species: Homo sapiens
Database: Harmonizome dataset GeneRIF Biological Term Annotations
Set type: biological term
Association: gene-biological term associations from literature-supported statements describing functions of genes
Measurement: association by literature curation

Genes (58):
RHOA, ERN1, ERN2, RHOC, MIR30C2, CERS6, KIT, MIR145, EIF2A, PAK4, HIF1A, CCND1, PTPN1, BRCC3, ADAM17, IL6, NFKB1, TP53, EIF2S1, BIRC3, ERP29, EIF2AK4, MTOR, SERPINI1, TXN,
EGFR, HOXB7, PKD2, CD40LG, ATF4, EIF2AK2, CAV1, CASP8, ODC1, IL6R, EIF2AK3, ATM, BSG, NOS3, RHO, IL24, VCAN, HSPA5, FAS, SNRPE, TNFRSF11B, BIRC2, ATF6, DDIT4, PARP16,
STAT3, STARD13, MAPK3, FGFR3, PEBP1, PTP4A3, MAPK1, HMOX1
